cardiac muscle cell proliferation
Xenopus tropicalis, Gene Ontology annotations

The expansion of a cardiac muscle cell population by cell division.

Identifier: GO:0060038
Synonyms: cardiac myocyte proliferation; heart muscle cell proliferation
Parent terms: is a striated muscle cell proliferation; part of cardiac muscle tissue growth
Aspect: biological process
Evidence codes: IBA biological aspect of ancestor; ISS sequence or structural similarity

Genes annotated directly (1):
- dipk2a (divergent protein kinase domain 2A): acts upstream of or within, ISS | involved in, IBA
